Organism: Drosophila melanogaster
Source: FlyEnrichr library GO Biological Process GeneRIF Predicted zscore
Set type: genes predicted for the term from their co-expression with genes already linked to it

Genes (79):
- Ptp10D (Protein tyrosine phosphatase 10D)
- how (held out wings)
- Amph (Amphiphysin)
- Cad99C (Cadherin 99C)
- mino (minotaur)
- Nrg (Neuroglian)
- Egfr (Epidermal growth factor receptor)
- Nlg1 (Neuroligin 1)
- Plp (Pericentrin-like protein)
- wupA (wings up A)
- SdhB (Succinate dehydrogenase, subunit B (iron-sulfur))
- cact (cactus)
- GstS1 (Glutathione S transferase S1)
- Mhc (Myosin heavy chain)
- Mpc1 (Mitochondrial pyruvate carrier)
- Lrt (Leucine-rich tendon-specific protein)
- Marf (Mitochondrial assembly regulatory factor)
- Inx2 (Innexin 2)
- Strn-Mlck (Stretchin-Mlck)
- sog (short gastrulation)
- klar (klarsicht)
- Indy (I'm not dead yet)
- Wdr62 (WD repeat domain 62)
- Sesn (Sestrin)
- rhea (rhea)
- Gpo1 (Glycerophosphate oxidase 1)
- Eno (Enolase)
- Pax (Paxillin)
- Mical (Molecule interacting with CasL)
- 18w (18 wheeler)
- tkv (thickveins)
- NetA (Netrin-A)
- Alas (Aminolevulinate synthase)
- sws (swiss cheese)
- SERCA (Sarco/endoplasmic reticulum Ca(2+)-ATPase)
- betaTub97EF (beta-Tubulin at 97EF)
- Act88F (Actin 88F)
- foxo (forkhead box, sub-group O)
- dpp (decapentaplegic)
- nuf (nuclear fallout)
- shg (shotgun)
- ck (crinkled)
- Rim2 (Replication in mitochondria 2)
- Tm1 (Tropomyosin 1)
- Atg17 (Autophagy-related 17)
- Npl4 (Nuclear protein localization 4)
- ttk (tramtrack)
- Tango1 (Transport and Golgi organization 1)
- modSP (modular serine protease)
- qsm (quasimodo)
- sesB (stress-sensitive B)
- up (upheld)
- uif (uninflatable)
- Ask1 (Apoptotic signal-regulating kinase 1)
- salm (spalt major)
- Atg13 (Autophagy-related 13)
- sals (sarcomere length short)
- mAcon1 (Mitochondrial aconitase 1)
- for (foraging)
- Zasp52 (Z band alternatively spliced PDZ-motif protein 52)
- vari (varicose)
- Gpdh1 (Glycerol-3-phosphate dehydrogenase 1)
- sls (sallimus)
- Zasp66 (Z band alternatively spliced PDZ-motif protein 66)
- tn (thin)
- ci (cubitus interruptus)
- AdamTS-A (ADAM metallopeptidase with thrombospondin type 1 motif A)
- fln (flightin)
- Fhos (Formin homology 2 domain containing)
- ATPsynF (ATP synthase, subunit F)
- Inx3 (Innexin 3)
- if (inflated)
- gukh (GUK-holder)
- serp (serpentine)
- Pink1 (PTEN-induced putative kinase 1)
- mxt (mextli)
- Actn (alpha actinin)
- Usp47 (Ubiquitin specific protease 47)
- Mlp84B (Muscle LIM protein at 84B)

Gene list: regulation of striated muscle contraction (GO:0006942)
